microRNA set: GO0004629 phospholipase c activity
Species: Rattus norvegicus
Database: miEAA, miRWalk GO mature

microRNAs (3):
rno-miR-150-5p, rno-miR-290, rno-miR-342-3p
